NONHSAG050726
Homo sapiens, miEAA, NPInter precursor

microRNAs (3):
- hsa-mir-181c
- hsa-mir-181d
- hsa-mir-320a
